Disease: pontocerebellar hypoplasia type 16
Species: Homo sapiens
Database: Rat Genome Database disease ontology annotations
Description: A pontocerebellar hypoplasia characterized by hypotonia and severe global developmental delay apparent from early infancy that has material basis in homozygous or compound heterozygous mutation in the MINPP1 gene on chromosome 10q23.2.
Identifier: DOID:0112333
Synonyms: PCH16
Parent terms: is a autosomal recessive disease; is a pontocerebellar hypoplasia
Evidence codes: IAGP association of genotype and phenotype

Genes annotated directly (1):
- MINPP1 (multiple inositol-polyphosphate phosphatase 1): IAGP from ClinVar; IAGP from OMIM; IAGP from ClinVar PMID:25741868
